# mesenchymal cell differentiation

Organism: Gallus gallus
Source: Gene Ontology annotations
Aspect: biological process
Evidence codes: IEA electronic annotation; IMP mutant phenotype; TAS traceable author statement

The process in which a relatively unspecialized cell acquires specialized features of a mesenchymal cell. A mesenchymal cell is a loosely associated cell that is part of the connective tissue in an organism. Mesenchymal cells give rise to more mature connective tissue cell types.

Genes annotated directly (5):
- BMP2 (bone morphogenetic protein 2): involved in, IEA
- BMP7 (bone morphogenetic protein 7): involved in, IEA
- ZFP64 (ZFP64 zinc finger protein): involved in, IEA
- TGFBR2 (transforming growth factor beta receptor 2): involved in, TAS PMID:10885742; IMP PMID:8631497
- ATVR1 (serine/threonine-protein kinase receptor): involved in, IMP PMID:10885742

Further genes annotated to more specific terms (65):
FGFR1, EOMES, NOG, HAND2, RBPJ, SLC39A10, GSC, BVES, JAG1, KBTBD8, NRP2, RADIL, TCF21, CDH2, FGF2, SOX10, FGF1, SLC39A6, NELL2, MSX1, SOX9, A0A8V1A1Q0, GFAP, CCNB1, CTNNA2,
CHRD, CDC42, EPB41L5, VEGFA, PDCD6, NOLC1, LRP6, SEMA3D, DDX5, SEMA3F, HAS2, SEMA3C, SOX8, TAPT1, PHACTR4, TASOR, TGFB2, HIF1A, PHOX2B, TGFB3, AKNA, TBX20, NOTCH1, OSR1, ERBB4,
NRP1, DDX17, ANXA6, HEYL, TBX3, DLG5, CDH5, OLFM1, LOXL2, FRZB, WNT11, FN1, RANBP3L, PEF1, SEMA3A

Identifier: GO:0048762
Parent terms: is a cell differentiation; part of mesenchyme development
Child terms with annotated genes: epithelial to mesenchymal transition (41); mesenchymal cell fate commitment (1); mesenchymal cell development (3); neural crest cell differentiation (31); mesenchymal cell differentiation involved in kidney development (2); cardiac endothelial to mesenchymal transition (1); mesenchymal cell differentiation involved in bone development (1)
